Organism: Homo sapiens
Source: MSigDB 2026.2.Hs, GO molecular function

Members (7):
- SLC38A9 (solute carrier family 38 member 9)
- SLC3A2 (solute carrier family 3 member 2)
- SLC43A1 (solute carrier family 43 member 1)
- SLC43A2 (solute carrier family 43 member 2)
- SLC7A4 (solute carrier family 7 member 4)
- SLC7A5 (solute carrier family 7 member 5)
- SLC7A8 (solute carrier family 7 member 8)

Set: GOMF_L_LEUCINE_TRANSMEMBRANE_TRANSPORTER_ACTIVITY
L-leucine transmembrane transporter activity
Exact source: GO:0015190
